# fusogenic activity

Organism: Gallus gallus
Source: Gene Ontology annotations
Aspect: molecular function
Evidence codes: IEA electronic annotation

The activity of joining two lipid bilayers to form a single membrane.

Genes annotated directly (1):
- STX11 (syntaxin 11): contributes to, IEA

Further genes annotated to more specific terms (26):
- GOSR1 (golgi SNAP receptor complex member 1)
- STX10 (syntaxin 10)
- SEC22B (SEC22 homolog B, vesicle trafficking protein)
- VAMP3 (vesicle-associated membrane protein 3)
- TSNARE1 (t-SNARE domain containing 1)
- VTI1A (vesicle transport through interaction with t-SNAREs 1A)
- STX1A (syntaxin 1A)
- VAMP1 (vesicle-associated membrane protein 1 (synaptobrevin 1))
- STX18 (syntaxin 18)
- SNAP29 (synaptosome associated protein 29)
- OPA1 (OPA1, mitochondrial dynamin like GTPase)
- SNAP25 (synaptosome associated protein 25)
- VAMP2 (vesicle-associated membrane protein 2 (synaptobrevin 2))
- STX2 (syntaxin 2)
- GOSR2 (golgi SNAP receptor complex member 2)
- STX19 (syntaxin 19)
- STX3 (syntaxin 3)
- YKT6 (YKT6 v-SNARE homolog (S. cerevisiae))
- LOC112529982 (syntaxin-4-like)
- BNIP1 (BCL2 interacting protein 1)
- STX7 (syntaxin 7)
- STX16 (syntaxin 16)
- ATL2 (atlastin GTPase 2)
- VTI1B (vesicle transport through interaction with t-SNAREs 1B)
- VAMP7 (vesicle associated membrane protein 7)
- STX17 (syntaxin 17)

Identifier: GO:0140522
Parent terms: is a molecular_function
Child terms with annotated genes: SNAP receptor activity (25); GTPase-dependent fusogenic activity (2)
